microRNA set: Type 1 diabetes mellitus
Species: Homo sapiens
Database: miEAA, MNDR precursor

microRNAs (134):
hsa-mir-516b-2 hsa-mir-941-4 hsa-mir-133a-2 hsa-mir-3130-2 hsa-mir-29b-1 hsa-mir-129-2 hsa-mir-129-1 hsa-mir-103a-1 hsa-let-7b hsa-mir-103b-2 hsa-mir-526a-1 hsa-mir-1233-2 hsa-mir-138-2 hsa-mir-320c-1 hsa-mir-550b-1 hsa-mir-199a-2 hsa-mir-7-2 hsa-mir-516a-1 hsa-mir-378d-2 hsa-mir-1302-6 hsa-mir-521-2 hsa-mir-181a-1 hsa-mir-26a-2 hsa-mir-1233-1 hsa-mir-513a-2
hsa-mir-512-2 hsa-mir-128-1 hsa-mir-181b-1 hsa-mir-514a-1 hsa-mir-105-2 hsa-mir-376a-1 hsa-mir-194-2 hsa-mir-550a-3 hsa-mir-24-1 hsa-mir-3179-3 hsa-mir-1285-1 hsa-mir-26a-1 hsa-mir-550b-2 hsa-mir-124-1 hsa-mir-218-2 hsa-mir-105-1 hsa-mir-320d-2 hsa-mir-509-1 hsa-mir-125b-1 hsa-mir-196a-2 hsa-mir-516a-2 hsa-mir-514a-3 hsa-mir-3130-1 hsa-mir-9-1 hsa-mir-518a-1
hsa-mir-9-2 hsa-mir-515-2 hsa-mir-512-1 hsa-mir-16-2 hsa-mir-1302-7 hsa-mir-133a-1 hsa-mir-326 hsa-mir-30c-1 hsa-mir-509-3 hsa-mir-103b-1 hsa-let-7f-1 hsa-mir-516b-1 hsa-mir-378d-1 hsa-mir-92a-2 hsa-mir-3179-2 hsa-mir-518a-2 hsa-mir-19b-1 hsa-mir-1-1 hsa-mir-941-1 hsa-mir-128-2 hsa-mir-320b-1 hsa-mir-16-1 hsa-let-7a-1 hsa-mir-181a-2 hsa-mir-7-1
hsa-mir-124-2 hsa-mir-29b-2 hsa-mir-941-3 hsa-mir-153-2 hsa-mir-1302-8 hsa-mir-514a-2 hsa-mir-450a-2 hsa-mir-513a-1 hsa-mir-320b-2 hsa-mir-135a-1 hsa-mir-521-1 hsa-mir-519a-1 hsa-mir-320c-2 hsa-mir-548d-1 hsa-mir-103a-2 hsa-mir-550a-2 hsa-mir-548a-1 hsa-mir-3179-1 hsa-mir-135a-2 hsa-mir-199a-1 hsa-mir-1302-5 hsa-mir-450a-1 hsa-mir-550a-1 hsa-mir-194-1 hsa-mir-1302-2
hsa-mir-519a-2 hsa-mir-92a-1 hsa-mir-19b-2 hsa-mir-509-2 hsa-mir-124-3 hsa-mir-329-1 hsa-mir-218-1 hsa-mir-153-1 hsa-mir-526a-2 hsa-mir-376a-2 hsa-mir-548a-2 hsa-mir-1302-3 hsa-let-7a-2 hsa-mir-181b-2 hsa-mir-1302-4 hsa-mir-329-2 hsa-mir-515-1 hsa-mir-1302-1 hsa-let-7f-2 hsa-mir-101-1 hsa-mir-548a-3 hsa-mir-320d-1 hsa-mir-9-3 hsa-mir-1-2 hsa-mir-7-3
hsa-mir-548d-2 hsa-let-7a-3 hsa-mir-24-2 hsa-mir-138-1 hsa-mir-1285-2 hsa-mir-30c-2 hsa-mir-101-2 hsa-mir-196a-1 hsa-mir-125b-2
